Organism: Candida parapsilosis CDC317
Source: Gene Ontology annotations
Aspect: molecular function
Evidence codes: IEA electronic annotation

Genes annotated directly (1):
- CNB1 (calcineurin regulatory subunit B): enables, IEA

GO term: calcium-dependent protein serine/threonine phosphatase regulator activity
Binds to and modulates of the activity of the enzyme calcium-dependent protein serine/threonine phosphatase.
Identifier: GO:0008597
Parent terms: is a protein phosphatase regulator activity
